Set: sympathetic neuron
Species: Danio rerio
Database: FishEnrichr library Phenotype GeneRIF
Set type: genes linked to the term through PubMed papers that mention both

Genes (10):
- erbb3b (erb-b2 receptor tyrosine kinase 3b)
- gdnfa (glial cell derived neurotrophic factor a)
- hdac1 (histone deacetylase 1)
- kcnn1b (potassium calcium-activated channel subfamily N member 1b)
- nr3c1 (nuclear receptor subfamily 3, group C, member 1 (glucocorticoid receptor))
- nrg1 (neuregulin 1)
- nrg2a (neuregulin 2a)
- phox2bb (paired like homeobox 2Bb)
- ret (ret proto-oncogene receptor tyrosine kinase)
- scn8aa (sodium channel, voltage gated, type VIII, alpha subunit a)
